Relations of Homo sapiens MRPS17 in curated interaction databases, through Pathway Commons

MRPS17 interacts with AARS2 (BioGRID) [PMID 34079125]; ACAD10 (BioGRID) [PMID 33961781]; ACAD9 (BioGRID) [PMID 32877691]; APOBEC3D (BioGRID) [PMID 33961781]; ARHGAP29 (BioGRID) [PMID 32203420]; ARHGAP31 (BioGRID) [PMID 32203420]; ATAD3A (IntAct) [PMID 22453275]; AUH (BioGRID) [PMID 32877691]; AURKAIP1 (IntAct/BioGRID) [PMID 29568061, 32737313, 33961781]; BYSL (BioGRID) [PMID 35271311]; C1QBP (BioGRID) [PMID 32877691]; C8orf82 (BioGRID) [PMID 32877691]; CCDC90B (BioGRID) [PMID 32877691]; CELF1 (BioGRID) [PMID 29395067]; CGAS (BioGRID) [PMID 30471916]; CHCHD1 (IntAct/BioGRID) [PMID 32737313, 32877691]; CLPP (BioGRID) [PMID 31056398, 32628020]; COX15 (BioGRID) [PMID 32877691]; CPSF4 (BioGRID) [PMID 33961781]; CRYZ (BioGRID) [PMID 32877691]; CS (BioGRID) [PMID 32877691, 34079125]; DAP3 (IntAct/BioGRID) [PMID 32737313, 33961781]; DDRGK1 (BioGRID) [PMID 32807901]; DDX54 (BioGRID) [PMID 33961781]; DDX55 (BioGRID) [PMID 33961781].
MRPS17 interacts with DHX30 (BioGRID) [PMID 32877691, 33961781]; DHX36 (BioGRID) [PMID 33961781]; DLST (IntAct/BioGRID) [PMID 29128334]; DNAJC15 (BioGRID) [PMID 33957083]; DNAJC19 (BioGRID) [PMID 33957083]; DNAJC21 (BioGRID) [PMID 33961781]; ECSIT (IntAct/BioGRID) [PMID 24344204]; EFTUD2 (BioGRID) [PMID 28515276]; EN1 (IntAct/BioGRID) [PMID 35140242]; ERAL1 (BioGRID) [PMID 33961781]; ERBB3 (IntAct/BioGRID) [PMID 24189400]; ESR1 (IntAct/BioGRID) [PMID 21182203, 31527615]; ESR2 (BioGRID) [PMID 29509190]; EXD2 (BioGRID) [PMID 32877691]; FAM120A (BioGRID) [PMID 33961781]; FASTKD2 (BioGRID) [PMID 32877691]; FASTKD3 (BioGRID) [PMID 32877691]; FASTKD5 (BioGRID) [PMID 32877691]; FBL (IntAct/BioGRID) [PMID 29568061]; FHIP1B (IntAct) [PMID 34882091]; FREM2 (BioGRID) [PMID 33961781]; FTSJ3 (BioGRID) [PMID 33961781]; FZR1 (BioGRID) [PMID 33306668]; GADD45GIP1 (IntAct) [PMID 32737313]; GATD3 (BioGRID) [PMID 32877691].
MRPS17 interacts with GFM1 (IntAct/BioGRID) [PMID 32737313, 32877691]; GFM2 (BioGRID) [PMID 32877691]; GNL2 (BioGRID) [PMID 33961781]; GRN (IntAct) [PMID 32814053]; GRSF1 (BioGRID) [PMID 29395067, 32877691]; GTPBP6 (BioGRID) [PMID 33961781]; HARS2 (BioGRID) [PMID 33961781]; HEXIM1 (BioGRID) [PMID 29845934]; HINT2 (BioGRID) [PMID 32877691]; HNRNPL (BioGRID) [PMID 35271311]; HNRNPUL2 (BioGRID) [PMID 33961781]; HSCB (BioGRID) [PMID 33957083]; HSPD1 (IntAct/BioGRID) [PMID 29568061]; HTRA3 (IntAct) [PMID 29477555]; ITFG1 (BioGRID) [PMID 25437307]; KBTBD7 (BioGRID) [PMID 33961781]; KIFAP3 (IntAct/BioGRID) [PMID 27173435]; KLF12 (IntAct/BioGRID) [PMID 35140242]; KLF4 (IntAct/BioGRID) [PMID 35140242]; L1TD1 (IntAct) [PMID 25702638]; LARP7 (BioGRID) [PMID 29845934]; LARS2 (BioGRID) [PMID 33961781]; LIN28A (IntAct) [PMID 34816099]; LONP1 (BioGRID) [PMID 32877691]; LRPPRC (BioGRID) [PMID 32877691].
MRPS17 interacts with LSM11 (BioGRID) [PMID 33961781]; MAFB (BioGRID) [PMID 31822558]; MAP4K3 (BioGRID) [PMID 32640226]; MAST1 (IntAct/BioGRID) [PMID 32707033]; MCAT (BioGRID) [PMID 33961781]; MCU (BioGRID) [PMID 32877691]; MCUB (BioGRID) [PMID 32877691]; MCUR1 (BioGRID) [PMID 32877691]; MDH2 (BioGRID) [PMID 32877691]; MED4 (IntAct/BioGRID) [PMID 25281560]; MEPCE (BioGRID) [PMID 29845934]; METTL15 (BioGRID) [PMID 32877691]; METTL17 (BioGRID) [PMID 32877691, 33961781]; MGME1 (BioGRID) [PMID 33961781]; MRPL10 (IntAct) [PMID 32737313]; MRPL11 (IntAct/BioGRID) [PMID 32737313, 32877691]; MRPL12 (IntAct) [PMID 32737313]; MRPL13 (IntAct) [PMID 32737313]; MRPL14 (IntAct) [PMID 32737313]; MRPL15 (IntAct/BioGRID) [PMID 32737313, 33961781]; MRPL16 (IntAct) [PMID 32737313]; MRPL17 (IntAct) [PMID 32737313]; MRPL19 (IntAct) [PMID 32737313]; MRPL2 (IntAct/BioGRID) [PMID 32737313, 33961781]; MRPL20 (IntAct) [PMID 32737313].
MRPS17 interacts with MRPL21 (IntAct) [PMID 32737313]; MRPL23 (IntAct) [PMID 32737313]; MRPL24 (IntAct) [PMID 32737313]; MRPL27 (IntAct) [PMID 32737313]; MRPL28 (IntAct/BioGRID) [PMID 32737313, 33961781]; MRPL3 (IntAct) [PMID 32737313]; MRPL30 (IntAct/BioGRID) [PMID 32737313, 33961781]; MRPL32 (IntAct) [PMID 32737313]; MRPL33 (IntAct) [PMID 32737313]; MRPL34 (IntAct) [PMID 32737313]; MRPL35 (IntAct) [PMID 32737313]; MRPL36 (IntAct) [PMID 32737313]; MRPL37 (IntAct) [PMID 32737313]; MRPL38 (IntAct) [PMID 32737313]; MRPL39 (IntAct) [PMID 32737313]; MRPL4 (IntAct) [PMID 32737313]; MRPL40 (IntAct) [PMID 32737313]; MRPL41 (IntAct) [PMID 32737313]; MRPL42 (IntAct) [PMID 32737313]; MRPL43 (IntAct) [PMID 32737313]; MRPL44 (IntAct/BioGRID) [PMID 32737313, 33961781]; MRPL45 (IntAct) [PMID 32737313]; MRPL46 (IntAct) [PMID 32737313]; MRPL47 (IntAct) [PMID 32737313]; MRPL48 (IntAct) [PMID 32737313].
MRPS17 interacts with MRPL49 (IntAct) [PMID 32737313]; MRPL50 (IntAct) [PMID 32737313]; MRPL51 (IntAct) [PMID 32737313]; MRPL53 (IntAct) [PMID 32737313]; MRPL54 (IntAct) [PMID 32737313]; MRPL55 (IntAct) [PMID 32737313]; MRPL57 (IntAct) [PMID 32737313]; MRPL58 (IntAct/BioGRID) [PMID 20186120, 32737313, 32877691]; MRPL9 (IntAct/BioGRID) [PMID 32737313, 33961781]; MRPS10 (IntAct/BioGRID) [PMID 32737313, 33961781]; MRPS11 (IntAct/BioGRID) [PMID 32737313, 33961781]; MRPS12 (IntAct/BioGRID) [PMID 32737313, 32877691, 33961781]; MRPS14 (IntAct/BioGRID) [PMID 24981860, 32737313, 33961781]; MRPS15 (IntAct/BioGRID) [PMID 32737313, 33961781]; MRPS16 (IntAct/BioGRID) [PMID 32737313, 33961781]; MRPS18A (IntAct) [PMID 32737313]; MRPS18B (IntAct/BioGRID) [PMID 32737313, 33961781]; MRPS18C (IntAct/BioGRID) [PMID 32737313, 33961781]; MRPS2 (IntAct/BioGRID) [PMID 32737313, 33961781]; MRPS21 (IntAct/BioGRID) [PMID 32737313, 33961781]; MRPS22 (IntAct/BioGRID) [PMID 32737313, 33961781]; MRPS23 (IntAct/BioGRID) [PMID 32737313, 33961781]; MRPS24 (IntAct/BioGRID) [PMID 32737313, 33961781]; MRPS25 (IntAct/BioGRID) [PMID 32737313, 33961781]; MRPS26 (IntAct/BioGRID) [PMID 32737313, 32877691, 33961781].
MRPS17 interacts with MRPS27 (IntAct/BioGRID) [PMID 32737313, 33961781]; MRPS28 (IntAct/BioGRID) [PMID 32737313, 33961781]; MRPS30 (IntAct/BioGRID) [PMID 32737313, 33961781]; MRPS31 (IntAct/BioGRID) [PMID 32737313, 33961781]; MRPS33 (IntAct/BioGRID) [PMID 32737313, 33961781]; MRPS34 (IntAct/BioGRID) [PMID 24981860, 32737313, 33961781]; MRPS35 (IntAct/BioGRID) [PMID 32737313, 33961781]; MRPS5 (IntAct/BioGRID) [PMID 32737313, 33961781]; MRPS6 (IntAct/BioGRID) [PMID 32737313, 33961781]; MRPS7 (IntAct/BioGRID) [PMID 32737313, 33961781]; MRPS9 (IntAct/BioGRID) [PMID 32737313, 33961781]; MRRF (BioGRID) [PMID 32877691]; MTERF3 (BioGRID) [PMID 32877691, 33961781]; MTFMT (BioGRID) [PMID 32877691]; MTG2 (BioGRID) [PMID 32877691]; MTIF2 (BioGRID) [PMID 32877691, 33961781]; MTIF3 (BioGRID) [PMID 32877691]; MTNAP1 (BioGRID) [PMID 32877691]; MTRES1 (BioGRID) [PMID 32877691]; MTRF1 (BioGRID) [PMID 32877691]; MTRF1L (BioGRID) [PMID 32877691]; MTRFR (BioGRID) [PMID 32877691]; MYC (BioGRID) [PMID 35013218]; MYCN (BioGRID) [PMID 35013218]; MYO9A (BioGRID) [PMID 32203420].
MRPS17 interacts with NEIL1 (BioGRID) [PMID 33961781]; NGRN (BioGRID) [PMID 32877691, 33961781]; NINL (BioGRID) [PMID 26485645]; NISCH (BioGRID) [PMID 33961781]; NOA1 (BioGRID) [PMID 33961781]; NPM1 (BioGRID) [PMID 35271311]; NPM3 (BioGRID) [PMID 35271311]; NR2C2 (BioGRID) [PMID 30463901]; OASL (IntAct/BioGRID) [PMID 30833792]; OPTN (BioGRID) [PMID 33545068]; OTC (BioGRID) [PMID 32877691]; PDHA1 (BioGRID) [PMID 34079125]; PINX1 (IntAct) [PMID 17353931]; PLEKHA4 (BioGRID) [PMID 31091453]; PMPCA (BioGRID) [PMID 32877691]; PMPCB (BioGRID) [PMID 32877691]; PNPT1 (BioGRID) [PMID 33961781]; POLG (BioGRID) [PMID 33961781]; POLRMT (BioGRID) [PMID 33961781]; PREPL (BioGRID) [PMID 33961781]; PRKN (BioGRID) [PMID 35256949]; PRORP (BioGRID) [PMID 33961781]; PTCD1 (BioGRID) [PMID 33961781]; PTCD3 (IntAct/BioGRID) [PMID 32737313, 33961781]; RARA (BioGRID) [PMID 35271311].
MRPS17 interacts with RBM39 (BioGRID) [PMID 35271311]; RBM42 (BioGRID) [PMID 35271311]; RBMS2 (BioGRID) [PMID 33961781]; RC3H1 (BioGRID) [PMID 30209976]; RC3H2 (BioGRID) [PMID 30209976]; RCC1L (BioGRID) [PMID 33961781]; RCCD1 (BioGRID) [PMID 33961781]; RECQL4 (BioGRID) [PMID 29229926]; RHOG (BioGRID) [PMID 31871319]; RIPK1 (IntAct/BioGRID) [PMID 31980649]; RMND1 (BioGRID) [PMID 32877691]; RNF113A (BioGRID) [PMID 35819319]; RNF2 (BioGRID) [PMID 24457600]; RPL19 (BioGRID) [PMID 33961781]; RPL3 (BioGRID) [PMID 33961781]; RPL31 (BioGRID) [PMID 33961781]; RPS6KA5 (IntAct/BioGRID) [PMID 32707033]; RPUSD3 (BioGRID) [PMID 32877691]; RPUSD4 (BioGRID) [PMID 32877691]; SCYL3 (BioGRID) [PMID 33961781]; SIRT1 (BioGRID) [PMID 33961781]; SLIRP (BioGRID) [PMID 32877691]; SNRNP70 (BioGRID) [PMID 29802200]; SOX15 (IntAct/BioGRID) [PMID 35140242]; SRP19 (BioGRID) [PMID 35271311].
MRPS17 interacts with SSBP1 (BioGRID) [PMID 32877691]; STRBP (BioGRID) [PMID 33961781]; SUPV3L1 (BioGRID) [PMID 33961781]; SURF1 (BioGRID) [PMID 32877691]; TACO1 (BioGRID) [PMID 32877691]; TARS2 (BioGRID) [PMID 33961781]; TBRG4 (BioGRID) [PMID 32877691]; TEFM (BioGRID) [PMID 32877691]; TFAM (IntAct/BioGRID) [PMID 22453275, 32877691]; TFB1M (BioGRID) [PMID 33961781]; THAP12 (BioGRID) [PMID 33961781]; THOC1 (BioGRID) [PMID 26496610]; TIPARP (BioGRID) [PMID 35439318]; TMEM70 (BioGRID) [PMID 32877691]; TMLHE (BioGRID) [PMID 33961781]; TRAP1 (BioGRID) [PMID 34079125]; TRIM31 (BioGRID) [PMID 34650049]; TRIM67 (BioGRID) [PMID 36215168]; TRUB2 (BioGRID) [PMID 32877691, 33961781]; TSFM (BioGRID) [PMID 32877691]; TSPYL1 (BioGRID) [PMID 33961781]; TUFM (BioGRID) [PMID 32877691]; TULP3 (BioGRID) [PMID 33187986]; UFL1 (BioGRID) [PMID 32807901]; VPS16 (BioGRID) [PMID 26496610].
MRPS17 interacts with VWA8 (BioGRID) [PMID 32877691]; WDR33 (BioGRID) [PMID 33961781]; WFS1 (IntAct) [PMID 32814053]; YBX1 (BioGRID) [PMID 33961781]; YBX3 (BioGRID) [PMID 33961781]; YY1 (IntAct/BioGRID) [PMID 35140242]; ZBTB2 (BioGRID) [PMID 33301849]; ZC3H18 (BioGRID) [PMID 29298432]; ZC3HAV1 (BioGRID) [PMID 29395067]; ZFR (BioGRID) [PMID 33961781]; ZNF574 (BioGRID) [PMID 33961781]; ZNF638 (BioGRID) [PMID 33961781]; ZNF746 (BioGRID) [PMID 25315684]; ZNF768 (BioGRID) [PMID 33961781]; ZNF770 (BioGRID) [PMID 33961781]; ZNF771 (BioGRID) [PMID 33961781]; ZNFX1 (BioGRID) [PMID 33961781]; ZNG1A (BioGRID) [PMID 33961781]; ZRANB1 (BioGRID) [PMID 35944360].
MRPS17 is in a complex with AURKAIP1 (IntAct) [PMID 14681455, 25838379, 26789594, 27023846]; CHCHD1 (IntAct) [PMID 14681455, 25838379, 26789594, 27023846]; DAP3 (IntAct/CORUM) [PMID 14681386, 14681455, 25838379, 26789594, 27023846]; KGD4 (CORUM) [PMID 14681386]; LACTB (CORUM) [PMID 14681386]; MRPL1 (CORUM) [PMID 14681386]; MRPL10 (CORUM) [PMID 14681386]; MRPL11 (CORUM) [PMID 14681386]; MRPL12 (CORUM) [PMID 14681386]; MRPL13 (CORUM) [PMID 14681386]; MRPL14 (CORUM) [PMID 14681386]; MRPL15 (CORUM) [PMID 14681386]; MRPL16 (CORUM) [PMID 14681386]; MRPL17 (CORUM) [PMID 14681386]; MRPL18 (CORUM) [PMID 14681386]; MRPL19 (CORUM) [PMID 14681386]; MRPL2 (CORUM) [PMID 14681386]; MRPL20 (CORUM) [PMID 14681386]; MRPL21 (CORUM) [PMID 14681386]; MRPL22 (CORUM) [PMID 14681386]; MRPL23 (CORUM) [PMID 14681386]; MRPL24 (CORUM) [PMID 14681386]; MRPL27 (CORUM) [PMID 14681386]; MRPL28 (CORUM) [PMID 14681386]; MRPL3 (CORUM) [PMID 14681386].
MRPS17 is in a complex with MRPL30 (CORUM) [PMID 14681386]; MRPL32 (CORUM) [PMID 14681386]; MRPL33 (CORUM) [PMID 14681386]; MRPL34 (CORUM) [PMID 14681386]; MRPL35 (CORUM) [PMID 14681386]; MRPL36 (CORUM) [PMID 14681386]; MRPL37 (CORUM) [PMID 14681386]; MRPL38 (CORUM) [PMID 14681386]; MRPL39 (CORUM) [PMID 14681386]; MRPL4 (CORUM) [PMID 14681386]; MRPL40 (CORUM) [PMID 14681386]; MRPL41 (CORUM) [PMID 14681386]; MRPL42 (CORUM) [PMID 14681386]; MRPL43 (CORUM) [PMID 14681386]; MRPL44 (CORUM) [PMID 14681386]; MRPL45 (CORUM) [PMID 14681386]; MRPL46 (CORUM) [PMID 14681386]; MRPL47 (CORUM) [PMID 14681386]; MRPL48 (CORUM) [PMID 14681386]; MRPL49 (CORUM) [PMID 14681386]; MRPL50 (CORUM) [PMID 14681386]; MRPL51 (CORUM) [PMID 14681386]; MRPL52 (CORUM) [PMID 14681386]; MRPL53 (CORUM) [PMID 14681386]; MRPL54 (CORUM) [PMID 14681386].
MRPS17 is in a complex with MRPL55 (CORUM) [PMID 14681386]; MRPL9 (CORUM) [PMID 14681386]; MRPS10 (IntAct/CORUM) [PMID 14681386, 14681455, 25838379, 26789594, 27023846]; MRPS11 (IntAct/CORUM) [PMID 14681386, 14681455, 25838379, 26789594, 27023846]; MRPS12 (IntAct/CORUM) [PMID 14681386, 14681455, 25838379, 26789594, 27023846]; MRPS14 (IntAct/CORUM) [PMID 14681386, 14681455, 25838379, 26789594, 27023846]; MRPS15 (IntAct/CORUM) [PMID 14681386, 14681455, 25838379, 26789594, 27023846]; MRPS16 (IntAct/CORUM) [PMID 14681386, 14681455, 25838379, 26789594, 27023846]; MRPS18A (CORUM) [PMID 14681386]; MRPS18B (IntAct/CORUM) [PMID 14681386, 14681455, 25838379, 26789594, 27023846]; MRPS18C (IntAct/CORUM) [PMID 14681386, 14681455, 25838379, 26789594, 27023846]; MRPS2 (IntAct/CORUM) [PMID 14681386, 14681455, 25838379, 26789594, 27023846]; MRPS21 (IntAct/CORUM) [PMID 14681386, 14681455, 25838379, 26789594, 27023846]; MRPS22 (IntAct/CORUM) [PMID 14681386, 14681455, 25838379, 26789594, 27023846]; MRPS23 (IntAct/CORUM) [PMID 14681386, 14681455, 25838379, 26789594, 27023846]; MRPS24 (IntAct/CORUM) [PMID 14681386, 14681455, 25838379, 26789594, 27023846]; MRPS25 (IntAct/CORUM) [PMID 14681386, 14681455, 25838379, 26789594, 27023846]; MRPS26 (IntAct/CORUM) [PMID 14681386, 14681455, 25838379, 26789594, 27023846]; MRPS27 (IntAct/CORUM) [PMID 14681386, 14681455, 25838379, 26789594, 27023846]; MRPS28 (IntAct/CORUM) [PMID 14681386, 14681455, 25838379, 26789594, 27023846]; MRPS30 (CORUM) [PMID 14681386]; MRPS31 (IntAct/CORUM) [PMID 14681386, 14681455, 25838379, 26789594, 27023846]; MRPS33 (IntAct/CORUM) [PMID 14681386, 14681455, 25838379, 26789594, 27023846]; MRPS34 (IntAct/CORUM) [PMID 14681386, 14681455, 25838379, 26789594, 27023846]; MRPS35 (IntAct/CORUM) [PMID 14681386, 14681455, 25838379, 26789594, 27023846].
MRPS17 is in a complex with MRPS5 (IntAct/CORUM) [PMID 14681386, 14681455, 25838379, 26789594, 27023846]; MRPS6 (IntAct/CORUM) [PMID 14681386, 14681455, 25838379, 26789594, 27023846]; MRPS7 (IntAct/CORUM) [PMID 14681386, 14681455, 25838379, 26789594, 27023846]; MRPS9 (IntAct/CORUM) [PMID 14681386, 14681455, 25838379, 26789594, 27023846]; PTCD3 (IntAct) [PMID 14681455, 25838379, 26789594, 27023846].